Organism: Homo sapiens
Source: SignatureDB (Staudt laboratory)

Genes (4):
- HLA-DPA1
- HLA-DQA1
- HLA-DRA
- HLA-DRB1

Set: MHC CLASSII DLBCL SURVIVAL
